Organism: Homo sapiens
Source: Enrichr library HuBMAP ASCTplusB augmented 2022
Set type: marker genes of a cell type
Resource: https://hubmapconsortium.github.io/ccf-asct-reporter/

Genes (102):
- JAZF1 (JAZF zinc finger 1)
- AQP1 (aquaporin 1 (Colton blood group))
- PRNP (prion protein (Kanno blood group))
- SULF2 (sulfatase 2)
- CKB (creatine kinase B)
- TNS1 (tensin 1)
- GIMAP8 (GTPase, IMAP family member 8)
- TSPAN2 (tetraspanin 2)
- GNS (glucosamine (N-acetyl)-6-sulfatase)
- KCNMA1 (potassium calcium-activated channel subfamily M alpha 1)
- STX12 (syntaxin 12)
- MAOA (monoamine oxidase A)
- CTSL (cathepsin L)
- DDX54 (DEAD-box helicase 54)
- ILK (integrin linked kinase)
- CLIC2 (CLIC family member 2)
- PBX1 (PBX homeobox 1)
- ST6GAL1 (ST6 beta-galactoside alpha-2,6-sialyltransferase 1)
- MGLL (monoglyceride lipase)
- TMCC3 (transmembrane and coiled-coil domain family 3)
- CALD1 (caldesmon 1)
- FTSJ3 (FtsJ RNA 2'-O-methyltransferase 3)
- PKIG (cAMP-dependent protein kinase inhibitor gamma)
- ACTA2 (actin alpha 2, smooth muscle)
- SCARA3 (scavenger receptor class A member 3)
- CLIC4 (CLIC family member 4)
- NPTN (neuroplastin)
- LAMP1 (lysosome associated membrane protein 1)
- CHMP3 (charged multivesicular body protein 3)
- FHL1 (four and a half LIM domains 1)
- PARVA (parvin alpha)
- NIBAN1 (niban apoptosis regulator 1)
- ITM2B (integral membrane protein 2B)
- CNN1 (calponin 1)
- SNX9 (sorting nexin 9)
- TMEM123 (transmembrane protein 123)
- PPP1R12B (protein phosphatase 1 regulatory subunit 12B)
- DES (desmin)
- YWHAH (tyrosine 3-monooxygenase/tryptophan 5-monooxygenase activation protein eta)
- TIMP3 (TIMP metallopeptidase inhibitor 3)
- EID1 (EP300 interacting inhibitor of differentiation 1)
- CD59 (CD59 molecule (CD59 blood group))
- MSRB3 (methionine sulfoxide reductase B3)
- TALDO1 (transaldolase 1)
- CD9 (CD9 molecule)
- RPP25L (ribonuclease P/MRP subunit p25 like)
- TLN1 (talin 1)
- PTPRA (protein tyrosine phosphatase receptor type A)
- MXRA7 (matrix remodeling associated 7)
- BAG2 (BAG cochaperone 2)
- IQGAP1 (IQ motif containing GTPase activating protein 1)
- GPD1L (glycerol-3-phosphate dehydrogenase 1 like)
- WDR1 (WD repeat domain 1)
- SMARCE1 (SWI/SNF related BAF chromatin remodeling complex subunit E1)
- IL4R (interleukin 4 receptor)
- EIF3D (eukaryotic translation initiation factor 3 subunit D)
- ACTN1 (actinin alpha 1)
- PALLD (palladin, cytoskeletal associated protein)
- RGS5 (regulator of G protein signaling 5)
- AEBP1 (AE binding protein 1)
- ELOB (elongin B)
- TGFBR2 (transforming growth factor beta receptor 2)
- ATP2B4 (ATPase plasma membrane Ca2+ transporting 4)
- SRSF4 (serine and arginine rich splicing factor 4)
- SYTL4 (synaptotagmin like 4)
- UBL4A (ubiquitin like 4A)
- HEBP2 (heme binding protein 2)
- ISCU (iron-sulfur cluster assembly enzyme)
- CAVIN1 (caveolae associated protein 1)
- MYH11 (myosin heavy chain 11)
- OS9 (OS9 endoplasmic reticulum lectin)
- YAP1 (Yes1 associated transcriptional regulator)
- KLF11 (KLF transcription factor 11)
- STOM (stomatin)
- DSTN (destrin, actin depolymerizing factor)
- FLNA (filamin A)
- CAB39L (calcium binding protein 39 like)
- AIP (AHR interacting HSP90 co-chaperone)
- GTF2IP1 (general transcription factor IIi pseudogene 1)
- CAST (calpastatin)
- TAGLN (transgelin)
- CLU (clusterin)
- RALY (RALY heterogeneous nuclear ribonucleoprotein)
- TMEM47 (transmembrane protein 47)
- CST3 (cystatin C)
- GSTP1 (glutathione S-transferase pi 1)
- PGR (progesterone receptor)
- GLUL (glutamate-ammonia ligase)
- TMEM43 (transmembrane protein 43)
- MYO1C (myosin IC)
- DIPK2B (divergent protein kinase domain 2B)
- PECAM1 (platelet and endothelial cell adhesion molecule 1)
- RHOC (ras homolog family member C)
- SARS1 (seryl-tRNA synthetase 1)
- PSAP (prosaposin)
- CHRDL1 (chordin like 1)
- CRTAP (cartilage associated protein)
- ZSCAN9 (zinc finger and SCAN domain containing 9)
- RARRES2 (retinoic acid receptor responder 2)
- MYLK (myosin light chain kinase)
- RAB23 (RAB23, member RAS oncogene family)
- DUSP3 (dual specificity phosphatase 3)

Gene list: Perivascular Support cell - Uterus
